Organism: Drosophila melanogaster
Source: FlyBase phenotype annotations (phenotypic class, or the anatomical structure affected)

Genes whose perturbation gives this phenotype (1):
- OtopLa (Otopetrin-like a): OtopLa<lexA1> PMID:34911758

Phenotype: intermediate labellar taste bristle I-b
Intermediate (bitter-sensitive) labellar taste bristle that detects a narrow range of bitter stimuli, with greater responses to caffeine, umbelliferone and theophylline (Weiss et al., 2011). These are found on the posterior half of the labellum (Weiss et al., 2011).
Identifier: FBbt:00048163
Synonyms: I-b sensillum; narrow bitter-sensitive labellar taste bristle I-b
Parent terms: is a intermediate labellar taste bristle
